# mitochondrial intermembrane space (GO:0005758)

Organism: Rattus norvegicus
Source: miEAA, GO Annotations indirect mature

microRNAs (7):
rno-miR-1-3p, rno-miR-15b-5p, rno-miR-16-5p, rno-miR-17-5p, rno-miR-195-5p, rno-miR-20a-5p, rno-miR-214-3p
